Compound: HARMINE
Species: Homo sapiens
Database: DSigDB
Evidence: ChEMBL activity

Targets (13):
- CYP3A4 (cytochrome P450 family 3 subfamily A member 4): Potency 15848.9 nM
- CLK3 (CDC like kinase 3)
- CLK1 (CDC like kinase 1)
- ALDH1A1 (aldehyde dehydrogenase 1 family member A1): Potency 5623.4 nM
- HSD17B10 (hydroxysteroid 17-beta dehydrogenase 10): Potency 15848.9 nM; Potency 25118.9 nM; Potency 12589.3 nM
- DYRK2 (dual specificity tyrosine phosphorylation regulated kinase 2)
- DYRK1A (dual specificity tyrosine phosphorylation regulated kinase 1A)
- CYP1A2 (cytochrome P450 family 1 subfamily A member 2): AC50 398.11 nM
- CLK4 (CDC like kinase 4): Potency 67.1 nM
- APEX1 (apurinic/apyrimidinic endodeoxyribonuclease 1): Potency 7943.3 nM; Potency 31622.8 nM
- CLK2 (CDC like kinase 2)
- DYRK1B (dual specificity tyrosine phosphorylation regulated kinase 1B)
- NFE2L2 (NFE2 like bZIP transcription factor 2): Potency 23109.3 nM
